age related macular degeneration 11
Homo sapiens, Alliance of Genome Resources disease annotations

An age related macular degeneration conferred by variation in the CST3 gene on chromosome 20p11.

Identifier: DOID:0110023
Synonyms: ARMD11
Parent terms: is a age related macular degeneration
Evidence codes: IAGP association of genotype and phenotype

Associated genes (1):
- CST3 (cystatin C): implicated, IAGP
